coronary sinus valve morphogenesis (GO:0003182)
Mus musculus, miEAA, GO Annotations indirect mature

microRNAs (8):
mmu-miR-139-5p, mmu-miR-146a-3p, mmu-miR-146a-5p, mmu-miR-146b-5p, mmu-miR-34a-3p, mmu-miR-34a-5p, mmu-miR-34c-5p, mmu-miR-380-3p
